Organism: Homo sapiens
Source: Enrichr library Rare Diseases GeneRIF ARCHS4 Predictions
Set type: genes associated with a disease
Resource: https://www.ncbi.nlm.nih.gov/gene/about-generif

Genes (200):
ABCC1 ABCD1 ACP2 ACP5 ADAM9 ADAP2 AMPD3 ANO6 ANXA5 AP1B1 APLP2 ARHGAP31 ARHGEF11 ARHGEF2 ATP13A3 C1QA C1QC C3AR1 CAPG CCL2 CCR1 CCR5 CCRL2 CD14 CD163
CD4 CD44 CD68 CD81 CD84 CEBPB CHMP4B CHST11 CLCN7 CLEC5A CMKLR1 CREG1 CTSA CTSB CTSD CTSH CTSL CTSZ CXCL16 CXCL3 CYBB CYFIP1 CYP1B1 CYP27A1 CYP27B1
DAB2 DOCK4 DRAM1 EHBP1L1 EMILIN2 EMP1 ENG FAM20C FCGRT FLII FLVCR2 FMNL3 FOLR2 FOSL2 FPR3 FTH1 FTL FUCA1 FURIN GAA GM2A GNAI2 GNS GPNMB GPR84
GRINA GRN GSN HEXB HMOX1 ICAM1 IER3 IFI30 IFNGR2 IGF2R IL13RA1 IL1RN ISY1-RAB43 ITGA5 ITGB5 KCNJ5-AS1 KCNK13 KCNN4 KIAA0930 LACC1 LAMP1 LGMN LHFPL2 LILRB4 LRP1
MAN2B1 MAPKAPK2 MARCO MERTK METRNL MGAT1 MINK1 MMP14 MMP19 MOB3C MRC1 MS4A4A MSC MYO1E MYO9B MYOF NCEH1 NFE2L1 NFKBIE NIBAN2 NINJ1 NPC1 NPC2 NPL NR1H3
NUCB1 OCSTAMP OLFML2B OSCAR PFKFB3 PI4K2A PICALM PIK3R5 PILRA PKD2L1 PLA2G7 PLAUR PLD3 PLEKHM2 PLEKHO2 PLXND1 PNPLA6 PPARD PPIF PSAP PTPN1 RAB35 RAB5C RAB7B RAPGEF1
RASSF4 RGL1 RNASE1 SBNO2 SDF4 SIGLEC1 SIGLEC9 SIRPA SLAMF8 SLC15A3 SLC16A3 SLC36A1 SLC37A2 SLC43A3 SLC49A3 SLCO2B1 SNX9 SPHK1 SPSB1 SQOR SQSTM1 SRC SRXN1 STAB1 TBC1D2
TICAM1 TIMP2 TLN1 TM4SF19 TM4SF19-DYNLT2B TMBIM1 TMEM127 TMEM51 TNIP1 TNS3 TOM1 TPCN1 TPP1 TREM2 TRIP10 TRPM2 TSPAN4 TTYH3 TYMP USP12 VAC14 VSIG4 WDR1 ZC3H12A ZDHHC5

Gene set: Pigmented villonodular synovitis
